Cell type: Plasma cells, Spleen
Species: Homo sapiens
Database: singleCellBase
Papers: scRNA-seq assessment of the Human lung, spleen, and esophagus tissue stability after cold preservation
Tissue: Spleen

Markers, PMID 31892341 (5):
IGHG1, IGHM, JCHAIN, SBP1, SDC1
